# Tam, m2-not other specified, NA

Organism: Mus musculus
Source: singleCellBase
Tissue: NA

Markers, PMID 33301708 (4):
Itgam, Adgre1, Selenop, C1qc

Papers: Obesity Shapes Metabolism in the Tumor Microenvironment to Suppress Anti-Tumor Immunity
